Organism: Homo sapiens
Source: miEAA, miRPathDB GO Biological process mature

microRNAs (1):
hsa-miR-125b-5p

microRNA set: positive regulation of keratinocyte differentiation
